Compounds and their targets, DGIdb
Organism: Homo sapiens
Each line gives the genes, then the name.

EZH2 (TTD) -> PMID28394193-Compound-23
EZH2 (TTD) -> PMID28394193-Compound-27
EZH2 (TTD) -> PMID28394193-Compound-31
EZH2 (TTD) -> PMID28394193-Compound-33
EZH2 (TTD) -> PMID28394193-Compound-37
EZH2 (TTD) -> PMID28394193-Compound-41
EZH2 (TTD) -> PMID28394193-Compound-44
EZH2 (TTD) -> PMID28394193-Compound-49
EZH2 (TTD) -> PMID28394193-Compound-54
EZH2 (TTD) -> PMID28394193-Compound-Figure3bII
EZH2 (TTD) -> PMID28394193-Compound-16
EZH2 (TTD) -> PMID28394193-Compound-20
EZH2 (TTD) -> PMID28394193-Compound-21
EZH2 (TTD) -> PMID28394193-Compound-25
EZH2 (TTD) -> PMID28394193-Compound-26
EZH2 (TTD) -> PMID28394193-Compound-32
EZH2 (TTD) -> PMID28394193-Compound-46
EZH2 (TTD) -> PMID28394193-Compound-47
EZH2 (TTD) -> PMID28394193-Compound-52
EZH2 (TTD); SETD2 (TTD) -> PMID26882240-Compound-1
EZH2 (inhibitor; CGI, GuideToPharmacology) -> EPZ005687
EZH2 (inhibitor; CIViC, GuideToPharmacology) -> EPZ011989
EZH2 (inhibitor; CIViC, GuideToPharmacology); MYCN (CIViC) -> JQEZ5
EZH2 (inhibitor; ChEMBL) -> TAZEMETOSTAT HYDROBROMIDE
EZH2 (inhibitor; GuideToPharmacology) -> EBI-2511
EZH2 (inhibitor; GuideToPharmacology) -> SKLB-03220
EZH2 (inhibitor; GuideToPharmacology) -> EI1
EZH2 (inhibitor; GuideToPharmacology) -> PF-06821497
EZH2 (inhibitor; GuideToPharmacology); EZH1 (inhibitor; GuideToPharmacology) -> GSK343
EZH2 (inhibitor; GuideToPharmacology); EZH1 (inhibitor; GuideToPharmacology) -> TULMIMETOSTAT
EZH2 (inhibitor; GuideToPharmacology, TTD); ARID1A (JAX-CKB) -> CPI-1205
F10 (DTC) -> MANGIFERIN HEPTASULFATE
F10 (TEND, TTD, TdgClinicalTrial) -> COAGULATION FACTOR IX
F10 (TEND, TdgClinicalTrial); F7 (positive modulator; ChEMBL, TEND, TTD, TdgClinicalTrial) -> COAGULATION FACTOR VIIA (RECOMBINANT)-JNCW
F10 (TTD) -> BI-11634
F10 (TTD) -> COAGULATION FACTOR X, HUMAN
F10 (TTD) -> SEMULOPARIN
F10 (TTD) -> SSR-126517E
F10 (TTD) -> Antistasin
F10 (TTD) -> TANOGITRAN
